microRNA set: RET signaling
Species: Homo sapiens
Database: miEAA, miRPathDB Reactome mature

microRNAs (12):
- hsa-miR-126-3p
- hsa-miR-19a-3p
- hsa-miR-200b-3p
- hsa-miR-200c-3p
- hsa-miR-203a-3p
- hsa-miR-2054
- hsa-miR-218-1-3p
- hsa-miR-365a-3p
- hsa-miR-376c-3p
- hsa-miR-429
- hsa-miR-448
- hsa-miR-7-5p
